# spondylometaphyseal dysplasia corner fracture type

Organism: Rattus norvegicus
Source: Rat Genome Database disease ontology annotations
Evidence codes: ISO sequence orthology

A spondylometaphyseal dysplasia characterized by flake-like, triangular, or curvilinear ossification centers at the edges of irregular metaphyses that simulate fractures that has material basis in heterozygous mutation in FN1 on chromosome 2q35.

Genes annotated directly (2):
- Col2a1 (collagen type II alpha 1 chain): ISO from ClinVar PMID:17078022
- Fn1 (fibronectin 1): ISO from OMIM; ISO from ClinVar PMID:1677003

Identifier: DOID:0112297
Synonyms: SMDCF; spondylometaphyseal dysplasia, Sutcliffe type
Parent terms: is a autosomal dominant disease; is a spondylometaphyseal dysplasia; is a Tibial Fractures; is a Growth Disorders
